microRNA set: G1/S transition of mitotic cell cycle
Species: Homo sapiens
Database: miEAA, miRPathDB GO Biological process mature

microRNAs (110):
hsa-miR-212-3p hsa-miR-205-5p hsa-miR-34b-5p hsa-miR-23b-3p hsa-miR-7-5p hsa-miR-518c-3p hsa-miR-223-3p hsa-miR-203a-5p hsa-miR-17-5p hsa-miR-193b-3p hsa-miR-494-3p hsa-miR-196b-5p hsa-miR-4524a-5p hsa-miR-181b-5p hsa-let-7a-5p hsa-miR-99a-5p hsa-miR-92a-3p hsa-miR-29b-3p hsa-miR-301a-5p hsa-miR-200b-3p hsa-miR-200a-3p hsa-miR-145-5p hsa-miR-365a-3p hsa-miR-1-5p hsa-miR-16-5p
hsa-miR-126-3p hsa-miR-103a-3p hsa-miR-141-3p hsa-miR-34c-5p hsa-miR-130b-3p hsa-miR-182-5p hsa-miR-20b-5p hsa-miR-20a-5p hsa-miR-25-3p hsa-miR-106b-5p hsa-miR-497-5p hsa-miR-184 hsa-let-7f-2-3p hsa-miR-144-5p hsa-miR-135a-5p hsa-miR-6838-5p hsa-miR-202-3p hsa-miR-107 hsa-miR-492 hsa-miR-301b-3p hsa-miR-27a-3p hsa-miR-5192 hsa-miR-21-5p hsa-miR-3659 hsa-miR-503-5p
hsa-miR-130a-3p hsa-miR-30a-5p hsa-miR-124-3p hsa-miR-30d-5p hsa-miR-18a-5p hsa-miR-424-5p hsa-miR-935 hsa-miR-451a hsa-miR-191-5p hsa-miR-24-3p hsa-let-7a-3p hsa-miR-138-5p hsa-miR-106a-5p hsa-miR-574-3p hsa-miR-19a-3p hsa-miR-449a hsa-miR-215-5p hsa-miR-195-5p hsa-miR-376c-3p hsa-miR-4472 hsa-miR-153-3p hsa-miR-96-5p hsa-miR-148a-3p hsa-miR-93-5p hsa-miR-26a-5p
hsa-miR-615-3p hsa-miR-15b-5p hsa-miR-4790-5p hsa-miR-26b-5p hsa-miR-3617-5p hsa-miR-4325 hsa-miR-10b-5p hsa-miR-429 hsa-miR-185-5p hsa-miR-646 hsa-miR-200c-3p hsa-miR-125b-5p hsa-miR-708-5p hsa-miR-98-5p hsa-miR-4761-3p hsa-miR-34a-5p hsa-miR-152-3p hsa-miR-641 hsa-miR-16-1-3p hsa-miR-29a-3p hsa-miR-19b-3p hsa-miR-155-5p hsa-miR-300 hsa-miR-1-3p hsa-miR-125a-5p
hsa-miR-4447 hsa-miR-15a-5p hsa-miR-4524b-5p hsa-miR-34a-3p hsa-let-7b-5p hsa-miR-100-5p hsa-let-7c-5p hsa-miR-206 hsa-miR-192-5p hsa-miR-29c-3p
